# cortisol dehydrogenase (NADP+) activity

Organism: Xenopus laevis
Source: Gene Ontology annotations
Aspect: molecular function
Evidence codes: IEA electronic annotation; ISS sequence or structural similarity

Catalysis of the reaction: cortisol + NADP+ = cortisone + NADPH + H+.

Genes annotated directly (2):
- hsd11b1l.2.L (hydroxysteroid (11-beta) dehydrogenase 1-like, gene 2 L homeolog): enables, ISS; IEA
- hsd11b1l.2.S (hydroxysteroid (11-beta) dehydrogenase 1-like, gene 2 S homeolog # L to S move genepage): enables, ISS; IEA

Identifier: GO:0102196
Parent terms: is a 11-beta-hydroxysteroid dehydrogenase (NADP+) activity
